Relations of Homo sapiens AKAP12 in MSigDB transcription factor motif sets, through Pathway Commons

AKAP12 has its expression controlled by ARNT; ATF3; EBF2; EGR1; GABPB1; KAT2B; LEF1; MAX; MAZ; MYC; MYOD1; PAX4; PBX1; SP1; SREBF1; SRF; TCF3.